# Brown syndrome

Organism: Homo sapiens
Source: Enrichr library Rare Diseases AutoRIF ARCHS4 Predictions
Set type: genes associated with a disease
Resource: https://amp.pharm.mssm.edu/geneshot/

Genes (200):
ABR, ACAP3, ACIN1, ACSM5, ADIPOR2, AGAP3, AGPAT3, AGT, ALB, ALDH4A1, AMBP, ANAPC2, ANKRD52, AP3D1, APOC1, APOH, ARHGAP35, ARHGEF10L, ARHGEF11, ASGR2, ASPNAT, ATN1, ATP2A2, ATRN, ATXN2L,
ATXN7L3, BAG6, BCL2L2, BLTP2, BOK, C4A, C4B, C8A, C8B, CALM3, CARM1, CCAR2, CDC42BPB, CEP170B, CFB, CHMP4B, CIC, CLCN7, CLIP2, CLPTM1, CLSTN3, CLUH, COBL, CPB2, CTIF,
DAB2IP, DAGLA, DCTN1, DLG4, DNAJB2, DNAJC5, DOT1L, DVL1, DVL3, DYNC1H1, DYNLL2, EIF4G1, EPB41L3, EPHX1, ERF, F2, FAM168A, FAM168B, FBXL19, FGA, FGB, FGL1, FTCD, GAA, GCN1,
GDI1, GLUD1, GNB1, GPR107, GPT2, GRINA, GTF3C1, HDLBP, HIRA, HPR, HTT, HUWE1, ILRUN, INF2, INPPL1, INTS1, ITIH1, ITIH3, ITIH4, KDM5C, KHSRP, KIF1C, KLC2, LAMP1, LDHD,
LONP1, LRP1, LRP5, LSS, MAOB, MAP4, MAPK8IP3, MAPKAPK2, MAT1A, MBL2, MEGF8, MFN2, MINK1, MOGS, MPRIP, MST1, MTCL2, MTSS2, MYO18A, NACC1, NACC2, NCOR2, NCS1, NDST1, NEURL4,
NFE2L1, NOMO1, NOP9, NPLOC4, NUCB1, OGDH, ORM1, ORM2, PAH, PC, PCYT2, PDE4DIP, PDXK, PFKFB3, PHRF1, PI4KA, PIP5K1C, PKD1, PKD1P1, PLEKHM2, POR, PPP1R12C, PPP3R1, PPP6R2, PRKACA,
PROC, PRPF8, PRR12, PRRC2A, PRRC2B, PTPA, PTPN23, RALGDS, RP11-958N24.1, RPTOR, RRBP1, SBF1, SCAF1, SERPINF2, SIN3B, SIRPA, SKI, SLC12A4, SLC25A23, SLC39A14, SLC4A2, SMG5, SNRNP70, SORT1, SPTAN1,
SPTBN1, SRCAP, SREBF2, SRRM2, SUPT6H, SYMPK, TAOK2, TBC1D9B, TEF, TF, THRA, TJP2, TMEM63B, TNPO2, TOM1L2, TP53INP2, TPCN1, TRRAP, TTYH3, UBR4, UPF1, USF2, YWHAG, ZC3H7B, ZSWIM8
